PD231943
Homo sapiens, Probes & Drugs

Targets (4):
- KMT2A (lysine methyltransferase 2A): biochemical pActivity 4.7
- LMNA (lamin A/C): biochemical pActivity 5.0
- MAPT (microtubule associated protein tau): biochemical pActivity 4.35
- MEN1 (menin 1): biochemical pActivity 4.7
